Organism: Homo sapiens
Source: DisGeNET, all sources
Class: Sign or Symptom

Score 0.3 or more (1):
CACNA1C

Score 0.1 to 0.3 (75):
- KCNH2 (potassium voltage-gated channel subfamily H member 2)
- KCNQ1 (potassium voltage-gated channel subfamily Q member 1)
- SCN5A (sodium voltage-gated channel alpha subunit 5)
- RYR2 (ryanodine receptor 2)
- NKX2-5 (NK2 homeobox 5)
- MYBPC3 (myosin binding protein C3)
- SNTA1 (syntrophin alpha 1)
- ANK2 (ankyrin 2)
- CALM3 (calmodulin 3)
- CASQ2 (calsequestrin 2)
- KCNJ2 (potassium inwardly rectifying channel subfamily J member 2)
- KCNE2 (potassium voltage-gated channel subfamily E regulatory subunit 2)
- KCNE3 (potassium voltage-gated channel subfamily E regulatory subunit 3)
- GPD1L (glycerol-3-phosphate dehydrogenase 1 like)
- ACTL6A (actin like 6A)
- CACNA2D1 (calcium voltage-gated channel auxiliary subunit alpha2delta 1)
- CACNB2 (calcium voltage-gated channel auxiliary subunit beta 2)
- CALM1 (calmodulin 1)
- CALM2 (calmodulin 2)
- CAV3 (caveolin 3)
- CLCNKB (chloride voltage-gated channel Kb)
- CTSH (cathepsin H)
- DSC2 (desmocollin 2)
- GATA4 (GATA binding protein 4)
- GATA6 (GATA binding protein 6)
- HCRT (hypocretin neuropeptide precursor)
- HLA-DQB1 (major histocompatibility complex, class II, DQ beta 1)
- HLA-DRB1 (major histocompatibility complex, class II, DR beta 1)
- JAK2 (Janus kinase 2)
- JUP (junction plakoglobin)
- KCND3 (potassium voltage-gated channel subfamily D member 3)
- KCNE1 (potassium voltage-gated channel subfamily E regulatory subunit 1)
- KCNJ5 (potassium inwardly rectifying channel subfamily J member 5)
- KCNJ8 (potassium inwardly rectifying channel subfamily J member 8)
- LMNA (lamin A/C)
- MOG (myelin oligodendrocyte glycoprotein)
- MPL (MPL proto-oncogene, thrombopoietin receptor)
- NF2 (NF2, moesin-ezrin-radixin like (MERLIN) tumor suppressor)
- P2RY11 (purinergic receptor P2Y11)
- PDGFB (platelet derived growth factor subunit B)
- PKP2 (plakophilin 2)
- PSEN1 (presenilin 1)
- PSEN2 (presenilin 2)
- SCN1B (sodium voltage-gated channel beta subunit 1)
- SCN2B (sodium voltage-gated channel beta subunit 2)
- SCN4B (sodium voltage-gated channel beta subunit 4)
- SCN10A (sodium voltage-gated channel alpha subunit 10)
- SLC12A3 (solute carrier family 12 member 3)
- SMARCB1 (SWI/SNF related BAF chromatin remodeling complex subunit B1)
- NR2F2 (nuclear receptor subfamily 2 group F member 2)
- THPO (thrombopoietin)
- TNNC1 (troponin C1, slow skeletal and cardiac type)
- TTN (titin)
- TNFSF4 (TNF superfamily member 4)
- SLMAP (sarcolemma associated protein)
- DNAH11 (dynein axonemal heavy chain 11)
- NOS1AP (nitric oxide synthase 1 adaptor protein)
- HCN4 (hyperpolarization activated cyclic nucleotide gated potassium channel 4)
- ABCC9 (ATP binding cassette subfamily C member 9)
- AKAP9 (A-kinase anchoring protein 9)
- TRDN (triadin)
- POPDC1 (popeye domain cAMP effector 1)
- AKAP10 (A-kinase anchoring protein 10)
- ZNF365 (zinc finger protein 365)
- KCNE5 (potassium voltage-gated channel subfamily E regulatory subunit 5)
- RANGRF (RAN guanine nucleotide release factor)
- SUFU (SUFU negative regulator of hedgehog signaling)
- TRPM4 (transient receptor potential cation channel subfamily M member 4)
- RNF125 (ring finger protein 125)
- SCN3B (sodium voltage-gated channel beta subunit 3)
- CRELD1 (CRELD disulfide isomerase 1)
- FA2H (fatty acid 2-hydroxylase)
- ALG10B (ALG10 alpha-1,2-glucosyltransferase B)
- TECRL (trans-2,3-enoyl-CoA reductase like)
- TTN-AS1 (TTN antisense RNA 1)

Score below 0.1, mostly text-mined (43):
- ADORA2A (adenosine A2a receptor)
- ALB (albumin)
- EDN1 (endothelin 1)
- SCD (stearoyl-CoA desaturase)
- ACTC1 (actin alpha cardiac muscle 1)
- ADM (adrenomedullin)
- BMPR2 (bone morphogenetic protein receptor type 2)
- CIRBP (cold inducible RNA binding protein)
- COMT (catechol-O-methyltransferase)
- DBH (dopamine beta-hydroxylase)
- ACE (angiotensin I converting enzyme)
- EDNRA (endothelin receptor type A)
- GNB3 (G protein subunit beta 3)
- GPT (glutamic--pyruvic transaminase)
- HTR1A (5-hydroxytryptamine receptor 1A)
- HTR1F (5-hydroxytryptamine receptor 1F)
- IDE (insulin degrading enzyme)
- IL10 (interleukin 10)
- KRT5 (keratin 5)
- LGALS3 (galectin 3)
- MYH7 (myosin heavy chain 7)
- RGS2 (regulator of G protein signaling 2)
- SET (SET nuclear proto-oncogene)
- SHBG (sex hormone binding globulin)
- SLC6A2 (solute carrier family 6 member 2)
- TNNT2 (troponin T2, cardiac type)
- SELENBP1 (selenium binding protein 1)
- WASF2 (WASP family member 2)
- WDHD1 (WD repeat and HMG-box DNA binding protein 1)
- ARIH1 (ariadne RBR E3 ubiquitin protein ligase 1)
- GAL (galanin and GMAP prepropeptide)
- CCHCR1 (coiled-coil alpha-helical rod protein 1)
- KCNT1 (potassium sodium-activated channel subfamily T member 1)
- CPLANE1 (ciliogenesis and planar polarity effector complex subunit 1)
- CDAN1 (codanin 1)
- SMYD1 (SET and MYND domain containing 1)
- COPD (Pulmonary disease, chronic obstructive, severe early-onset)
- RBM20 (RNA binding motif protein 20)
- BPIFA4P (BPI fold containing family A member 4, pseudogene)
- KIF7 (kinesin family member 7)
- RNF207 (ring finger protein 207)
- SNORA3A (small nucleolar RNA, H/ACA box 3A)
- LOC110806262

Disease: Syncope
UMLS: C0039070
